oligosaccharide binding
Sus scrofa, Gene Ontology annotations

Binding to an oligosaccharide, a molecule with between two and (about) 20 monosaccharide residues connected by glycosidic linkages.

Identifier: GO:0070492
Parent terms: is a carbohydrate binding
Child terms with annotated genes: disaccharide binding (1)
Aspect: molecular function
Evidence codes: IBA biological aspect of ancestor; IEA electronic annotation; ISS sequence or structural similarity

Genes annotated directly (5):
- MBL1 (mannose binding lectin 1): enables, ISS
- COLEC11 (collectin subfamily member 11): enables, IEA
- LOXL2 (lysyl oxidase like 2): enables, IEA
- SELL (selectin L): enables, IEA
- SELP (selectin P): enables, IBA; IEA

Genes annotated directly: enables, IBA (8):
- K7GLG1
- LOC100736733 (intelectin-2-like)
- ITLN2 (intelectin 2)
- LOC110260309 (intelectin-2-like)
- LOC110260310 (intelectin-2)
- CHID1 (chitinase domain containing 1)
- LOC110255228 (intelectin-2)
- SELE (selectin E)

Further genes annotated to more specific terms (1):
- LGALS1 (galectin 1)
